Organism: Saccharomyces cerevisiae S288C
Source: Gene Ontology annotations
Aspect: biological process
Evidence codes: IBA biological aspect of ancestor; IDA direct assay; IEA electronic annotation; IGI genetic interaction; IMP mutant phenotype

Genes annotated directly (9):
- ADE1 (phosphoribosylaminoimidazolesuccinocarboxamide synthase): involved in, IDA PMID:1756975; IMP PMID:5767024; IMP PMID:5767025; IBA; 1 more
- ADE17 (bifunctional phosphoribosylaminoimidazolecarboxamide formyltransferase/IMP cyclohydrolase ADE17): involved in, IDA PMID:10877846; IMP PMID:10877846; IMP PMID:9143321; IBA; 1 more
- ADE4 (amidophosphoribosyltransferase): involved in, IMP PMID:11689683; IEA
- ADE13 (adenylosuccinase ADE13): involved in, IMP PMID:5807803; IGI with ADE1 PMID:7896125; IGI with ADE57 PMID:7896125; IGI with ADE4 PMID:7896125; 2 more
- ADE2 (phosphoribosylaminoimidazole carboxylase ADE2): involved in, IEA
- ADE16 (bifunctional phosphoribosylaminoimidazolecarboxamide formyltransferase/IMP cyclohydrolase ADE16): involved in, IDA PMID:10877846; IMP PMID:10877846; IMP PMID:9143321; IBA; 1 more
- ADE57 (bifunctional aminoimidazole ribotide synthase/glycinamide ribotide synthase): involved in, IEA
- ADE6 (phosphoribosylformylglycinamidine synthase): involved in, IEA
- ADE8 (phosphoribosylglycinamide formyltransferase): involved in, IMP PMID:4581491; IEA; IBA

GO term: 'de novo' IMP biosynthetic process
The chemical reactions and pathways resulting in the formation of IMP, inosine monophosphate, by the stepwise assembly of a purine ring on ribose 5-phosphate.
Identifier: GO:0006189
Synonyms: 'de novo' IMP anabolism; 'de novo' IMP biosynthesis; 'de novo' IMP formation; 'de novo' IMP synthesis
Parent terms: is a IMP biosynthetic process
